# protein O-linked mannosylation (GO:0035269)

Organism: Mus musculus
Source: miEAA, GO Annotations indirect mature

microRNAs (17):
mmu-miR-504-5p mmu-miR-3064-5p mmu-miR-362-5p mmu-miR-3470a mmu-miR-19b-3p mmu-miR-3087-3p mmu-miR-149-5p mmu-miR-136-5p mmu-miR-743b-3p mmu-miR-15a-5p mmu-miR-3085-3p mmu-miR-743a-3p mmu-miR-466i-3p mmu-miR-758-3p mmu-miR-494-3p mmu-miR-301b-3p mmu-miR-1896
